Organism: Homo sapiens
Source: miEAA, GO Annotations indirect mature

microRNAs (158):
hsa-let-7a-5p hsa-let-7b-5p hsa-miR-103a-3p hsa-miR-106b-5p hsa-miR-10a-5p hsa-miR-1200 hsa-miR-125a-3p hsa-miR-1285-3p hsa-miR-1292-3p hsa-miR-139-3p hsa-miR-1468-3p hsa-miR-149-5p hsa-miR-15a-5p hsa-miR-15b-5p hsa-miR-16-5p hsa-miR-17-3p hsa-miR-193b-3p hsa-miR-195-5p hsa-miR-197-3p hsa-miR-1972 hsa-miR-19a-3p hsa-miR-19b-3p hsa-miR-203a-5p hsa-miR-215-3p hsa-miR-218-5p
hsa-miR-22-3p hsa-miR-2681-5p hsa-miR-3064-3p hsa-miR-30a-5p hsa-miR-30b-5p hsa-miR-30c-5p hsa-miR-30d-5p hsa-miR-30e-5p hsa-miR-3140-5p hsa-miR-3160-3p hsa-miR-3187-5p hsa-miR-324-5p hsa-miR-34b-3p hsa-miR-3614-5p hsa-miR-3616-5p hsa-miR-3713 hsa-miR-371a-5p hsa-miR-371b-5p hsa-miR-372-5p hsa-miR-373-5p hsa-miR-377-5p hsa-miR-378a-5p hsa-miR-378g hsa-miR-383-3p hsa-miR-3934-5p
hsa-miR-3978 hsa-miR-423-3p hsa-miR-424-5p hsa-miR-4252 hsa-miR-4318 hsa-miR-4447 hsa-miR-4452 hsa-miR-4455 hsa-miR-4472 hsa-miR-4476 hsa-miR-4480 hsa-miR-4486 hsa-miR-4487 hsa-miR-4525 hsa-miR-455-3p hsa-miR-4635 hsa-miR-4640-5p hsa-miR-4649-5p hsa-miR-4665-5p hsa-miR-4680-3p hsa-miR-4714-3p hsa-miR-4715-3p hsa-miR-4723-5p hsa-miR-4726-5p hsa-miR-4768-3p
hsa-miR-4793-3p hsa-miR-484 hsa-miR-497-5p hsa-miR-4999-3p hsa-miR-5010-5p hsa-miR-506-5p hsa-miR-508-5p hsa-miR-5189-5p hsa-miR-548a-5p hsa-miR-548ab hsa-miR-548ad-5p hsa-miR-548ae-5p hsa-miR-548ag hsa-miR-548aj-5p hsa-miR-548ak hsa-miR-548am-5p hsa-miR-548ao-5p hsa-miR-548ap-5p hsa-miR-548aq-5p hsa-miR-548ar-5p hsa-miR-548as-5p hsa-miR-548au-5p hsa-miR-548aw hsa-miR-548ax hsa-miR-548ay-5p
hsa-miR-548b-5p hsa-miR-548bb-5p hsa-miR-548c-5p hsa-miR-548d-5p hsa-miR-548f-5p hsa-miR-548g-5p hsa-miR-548h-5p hsa-miR-548i hsa-miR-548j-5p hsa-miR-548o-5p hsa-miR-548q hsa-miR-548w hsa-miR-548x-5p hsa-miR-548y hsa-miR-558 hsa-miR-5585-5p hsa-miR-559 hsa-miR-5698 hsa-miR-573 hsa-miR-574-5p hsa-miR-6086 hsa-miR-612 hsa-miR-616-3p hsa-miR-616-5p hsa-miR-625-5p
hsa-miR-649 hsa-miR-6499-3p hsa-miR-6500-3p hsa-miR-6508-3p hsa-miR-6512-3p hsa-miR-6516-5p hsa-miR-661 hsa-miR-665 hsa-miR-6720-5p hsa-miR-6729-5p hsa-miR-6760-3p hsa-miR-6814-5p hsa-miR-6838-5p hsa-miR-6840-3p hsa-miR-6860 hsa-miR-6867-5p hsa-miR-6870-5p hsa-miR-6876-5p hsa-miR-6894-5p hsa-miR-7111-5p hsa-miR-7114-5p hsa-miR-7154-3p hsa-miR-744-5p hsa-miR-764 hsa-miR-765
hsa-miR-766-3p hsa-miR-766-5p hsa-miR-7703 hsa-miR-7847-3p hsa-miR-877-5p hsa-miR-9-5p hsa-miR-92a-2-5p hsa-miR-939-3p

microRNA set: methionine biosynthetic process (GO:0009086)
